Organism: Escherichia coli K-12
Source: Gene Ontology annotations
Aspect: molecular function
Evidence codes: EXP inferred from experiment; IBA biological aspect of ancestor; IDA direct assay; IEA electronic annotation

Genes annotated directly (2):
- speF: enables, EXP PMID:1939141; IDA PMID:21957966; IEA; IBA
- speC: enables, IDA PMID:368795; IEA; IBA

GO term: ornithine decarboxylase activity
Catalysis of the reaction: L-ornithine + H+ = CO2 + putrescine.
Identifier: GO:0004586
Parent terms: is a carboxy-lyase activity
